# PMC3072956-1471-2105-12-82-S2.XLS-AP1 target-GENE SYMBOL JUN

Organism: Homo sapiens
Source: Enrichr library Rummagene transcription factors
Set type: gene sets mined from supplementary tables of open-access papers
Resource: https://rummagene.com/

Genes (15):
- SLC4A7 (solute carrier family 4 member 7)
- MBNL1 (muscleblind like splicing regulator 1)
- ASNS (asparagine synthetase (glutamine-hydrolyzing))
- RAN (RAN, member RAS oncogene family)
- WDR3 (WD repeat domain 3)
- OGT (O-linked N-acetylglucosamine (GlcNAc) transferase)
- SIAH2 (siah E3 ubiquitin protein ligase 2)
- CLDN3 (claudin 3)
- IGF1R (insulin like growth factor 1 receptor)
- ARGLU1 (arginine and glutamate rich 1)
- STAT6 (signal transducer and activator of transcription 6)
- PTMS (parathymosin)
- WAC (WW domain containing adaptor with coiled-coil)
- SLC27A2 (solute carrier family 27 member 2)
- ARMC1 (armadillo repeat containing 1)

Study: PMC3072956
